Gene list: Gamma-carboxyglutamic acid-rich (GLA) domain
Species: Homo sapiens
Database: Harmonizome dataset InterPro Predicted Protein Domain Annotations
Link: https://www.ebi.ac.uk/interpro/entry/IPR000294
Set type: protein domain
Association: protein-protein domain associations by sequence similarity to domain signatures
Measurement: association by computational motif search

Genes (14):
BGLAP, F10, F2, F7, F9, GAS6, MGP, PROC, PROS1, PROZ, PRRG1, PRRG2, PRRG3, PRRG4
